Compound: PD085828
Species: Homo sapiens
Database: Probes & Drugs

Targets (8):
- SCN10A (sodium voltage-gated channel alpha subunit 10): biochemical pActivity 5.25; cellular pActivity 5.25
- SCN1A (sodium voltage-gated channel alpha subunit 1): biochemical pActivity 5.07; cellular pActivity 5.07
- SCN2A (sodium voltage-gated channel alpha subunit 2): biochemical pActivity 4.62; cellular pActivity 4.62
- SCN3A (sodium voltage-gated channel alpha subunit 3): biochemical pActivity 4.66; cellular pActivity 4.66
- SCN4A (sodium voltage-gated channel alpha subunit 4): biochemical pActivity 4.98; cellular pActivity 4.98
- SCN5A (sodium voltage-gated channel alpha subunit 5): biochemical pActivity 4.83; cellular pActivity 4.83
- SCN8A (sodium voltage-gated channel alpha subunit 8): biochemical pActivity 4.99; cellular pActivity 4.99
- SCN9A (sodium voltage-gated channel alpha subunit 9): biochemical pActivity 5.32; cellular pActivity 5.32
